Organism: Xenopus laevis
Source: Gene Ontology annotations
Aspect: biological process
Evidence codes: IEA electronic annotation; ISS sequence or structural similarity

Genes annotated directly (2):
- mul1.L (mitochondrial E3 ubiquitin protein ligase 1 L homeolog): acts upstream of or within, ISS
- hdac6.L (histone deacetylase 6 L homeolog): acts upstream of or within, IEA

Further genes annotated to more specific terms (1):
spast.S

GO term: mitochondrion localization
Any process in which a mitochondrion or mitochondria are transported to, and/or maintained in, a specific location within the cell.
Identifier: GO:0051646
Synonyms: establishment and maintenance of mitochondria localization; establishment and maintenance of mitochondrion localization; localization of mitochondria; localization of mitochondrion; mitochondria localization; mitochondrial localization
Parent terms: is a organelle localization
Child terms with annotated genes: establishment of mitochondrion localization (1)
